VATER Association
Homo sapiens, DisGeNET, all sources

UMLS: C0220708
Class: Disease or Syndrome

Score 0.3 or more (2):
- HOXD13 (homeobox D13)
- PCSK5 (proprotein convertase subtilisin/kexin type 5)

Score 0.1 to 0.3 (8):
- FN1 (fibronectin 1)
- QSOX1 (quiescin sulfhydryl oxidase 1)
- SHH (sonic hedgehog signaling molecule)
- IFT172 (intraflagellar transport 172)
- SMOC1 (SPARC related modular calcium binding 1)
- CPLANE2 (ciliogenesis and planar polarity effector complex subunit 2)
- DYNC2H1 (dynein cytoplasmic 2 heavy chain 1)
- TBC1D32 (TBC1 domain family member 32)

Score below 0.1, mostly text-mined (2):
- TADA2A (transcriptional adaptor 2A)
- AATF (apoptosis antagonizing transcription factor)
